Phenotype: decreased protein localization to chromatin during mitotic G1 phase
Species: Schizosaccharomyces pombe
Database: PomBase single-locus phenotype annotations
Description: A cell phenotype observed in the vegetative growth phase of the life cycle in which the localization of a protein to chromatin is decreased during G1 phase of the mitotic cell cycle.
Identifier: FYPO:0005896
Synonyms: decreased protein localisation to chromatin during mitotic G1 phase; decreased protein localization to chromatin during G1 phase during vegetative growth; reduced protein localization to chromatin during mitotic G1 phase
Parent terms: is a decreased protein localization to chromatin during vegetative growth

Genes whose perturbation gives this phenotype (1):
- mis4 (adherin Mis4): mis4-367 (amino_acid_mutation, Not assayed or wild type, microscopy) PMID:18079700
